Organism: Homo sapiens
Source: Enrichr library Data Acquisition Method Most Popular Genes
Set type: genes that appear most often in gene set libraries or data types
Resource: http://amp.pharm.mssm.edu/Enrichr

Genes (100):
- ASPM (assembly factor for spindle microtubules)
- ATF3 (activating transcription factor 3)
- AURKA (aurora kinase A)
- BCL2 (BCL2 apoptosis regulator)
- BIRC5 (baculoviral IAP repeat containing 5)
- BTG2 (BTG anti-proliferation factor 2)
- BUB1 (BUB1 mitotic checkpoint serine/threonine kinase)
- BUB1B (BUB1 mitotic checkpoint serine/threonine kinase B)
- CAV1 (caveolin 1)
- CCL2 (C-C motif chemokine ligand 2)
- CCN2 (cellular communication network factor 2)
- CCNA2 (cyclin A2)
- CCNB1 (cyclin B1)
- CCNB2 (cyclin B2)
- CCND1 (cyclin D1)
- CCND2 (cyclin D2)
- CCNE1 (cyclin E1)
- CD24P4 (CD24 molecule pseudogene 4)
- CD44 (CD44 molecule (IN blood group))
- CDC20 (cell division cycle 20)
- CDC6 (cell division cycle 6)
- CDH1 (cadherin 1)
- CDK1 (cyclin dependent kinase 1)
- CDKN1A (cyclin dependent kinase inhibitor 1A)
- CDKN3 (cyclin dependent kinase inhibitor 3)
- CENPA (centromere protein A)
- CENPF (centromere protein F)
- CKS1B (CDC28 protein kinase regulatory subunit 1B)
- CKS2 (CDC28 protein kinase regulatory subunit 2)
- CLU (clusterin)
- COL1A2 (collagen type I alpha 2 chain)
- CXCL1 (C-X-C motif chemokine ligand 1)
- CXCL10 (C-X-C motif chemokine ligand 10)
- CXCL2 (C-X-C motif chemokine ligand 2)
- CXCL8 (C-X-C motif chemokine ligand 8)
- CXCR4 (C-X-C motif chemokine receptor 4)
- CYP1B1 (cytochrome P450 family 1 subfamily B member 1)
- DUSP6 (dual specificity phosphatase 6)
- EGFR (epidermal growth factor receptor)
- EGR1 (early growth response 1)
- ERBB2 (erb-b2 receptor tyrosine kinase 2)
- ESR1 (estrogen receptor 1)
- FHL1 (four and a half LIM domains 1)
- FN1 (fibronectin 1)
- FOS (Fos proto-oncogene, AP-1 transcription factor subunit)
- FOXM1 (forkhead box M1)
- GATA3 (GATA binding protein 3)
- HMMR (hyaluronan mediated motility receptor)
- ID2 (inhibitor of DNA binding 2)
- IFITM1 (interferon induced transmembrane protein 1)
- IGFBP3 (insulin like growth factor binding protein 3)
- IGFBP5 (insulin like growth factor binding protein 5)
- IL6 (interleukin 6)
- IL6ST (interleukin 6 cytokine family signal transducer)
- JUN (Jun proto-oncogene, AP-1 transcription factor subunit)
- JUNB (JunB proto-oncogene, AP-1 transcription factor subunit)
- KIT (KIT proto-oncogene, receptor tyrosine kinase)
- KLF4 (KLF transcription factor 4)
- KPNA2 (karyopherin subunit alpha 2)
- LGALS1 (galectin 1)
- MAD2L1 (mitotic arrest deficient 2 like 1)
- MCM2 (minichromosome maintenance complex component 2)
- MCM3 (minichromosome maintenance complex component 3)
- MCM4 (minichromosome maintenance complex component 4)
- MELK (maternal embryonic leucine zipper kinase)
- MKI67 (marker of proliferation Ki-67)
- MME (membrane metalloendopeptidase)
- MYB (MYB proto-oncogene, transcription factor)
- MYBL2 (MYB proto-oncogene like 2)
- MYC (MYC proto-oncogene, bHLH transcription factor)
- NEK2 (NIMA related kinase 2)
- NFKBIA (NFKB inhibitor alpha)
- NUSAP1 (nucleolar and spindle associated protein 1)
- PCNA (proliferating cell nuclear antigen)
- PDGFRA (platelet derived growth factor receptor alpha)
- PLAUR (plasminogen activator, urokinase receptor)
- PLK1 (polo like kinase 1)
- PRC1 (protein regulator of cytokinesis 1)
- PTPRC (protein tyrosine phosphatase receptor type C)
- PTTG1 (PTTG1 regulator of sister chromatid separation, securin)
- RAB31 (RAB31, member RAS oncogene family)
- RFC4 (replication factor C subunit 4)
- RRM2 (ribonucleotide reductase regulatory subunit M2)
- SERPINE1 (serpin family E member 1)
- SLPI (secretory leukocyte peptidase inhibitor)
- SOCS2 (suppressor of cytokine signaling 2)
- SOD2 (superoxide dismutase 2)
- SPARC (secreted protein acidic and cysteine rich)
- STMN1 (stathmin 1)
- THBS1 (thrombospondin 1)
- TIMP1 (TIMP metallopeptidase inhibitor 1)
- TK1 (thymidine kinase 1)
- TNFAIP3 (TNF alpha induced protein 3)
- TOP2A (DNA topoisomerase II alpha)
- TTK (TTK protein kinase)
- TYMS (thymidylate synthetase)
- UBE2C (ubiquitin conjugating enzyme E2 C)
- VEGFA (vascular endothelial growth factor A)
- VIM (vimentin)
- XBP1 (X-box binding protein 1)

Set: Data aggregation
